Cell type: Regulatory T(Treg) cell, Pancreas, Pancreatic cancer
Species: Mus musculus
Database: CellMarker 2.0
Cell Ontology: CL:0000815
Papers: Identification of Functional Heterogeneity of Carcinoma-Associated Fibroblasts with Distinct IL-6 Mediated Therapy Resistance in Pancreatic Cancer. Cancer discovery 2022 (PMID 35348629)
Tissue: Pancreas
Condition: Pancreatic cancer

Marker genes (3):
- Foxp3 (forkhead box P3): experiment (PMID 35348629)
- Cd3e (CD3 antigen, epsilon polypeptide): reported as CD3; experiment (PMID 35348629)
- Cd4 (CD4 antigen): experiment (PMID 35348629)
